Organism: Sus scrofa
Source: Gene Ontology annotations
Aspect: molecular function
Evidence codes: IBA biological aspect of ancestor; IEA electronic annotation

Genes annotated directly (2):
- CYP11B1: enables, IEA; IBA
- CYP11B2 (cytochrome P450 family 11 subfamily B member 2): enables, IEA

GO term: steroid 11-beta-monooxygenase activity
Catalysis of the reaction: a steroid + reduced adrenal ferredoxin + O2 = an 11-beta-hydroxysteroid + oxidized adrenal ferredoxin + H2O.
Identifier: GO:0004507
Synonyms: steroid 11-beta-hydroxylase activity
Parent terms: is a steroid hydroxylase activity; is a oxidoreductase activity, acting on paired donors, with incorporation or reduction of molecular oxygen, reduced iron-sulfur protein as one donor, and incorporation of one atom of oxygen
